Organism: Mus musculus
Source: Mouse Genome Informatics, Mammalian Phenotype annotations of single-gene genotypes
Further genes annotated only to more specific terms: 348

Genes whose perturbation gives this phenotype (89):
- Rap1gds1 (RAP1, GTP-GDP dissociation stimulator 1): Rap1gds1<tm1Ytk>/Rap1gds1<tm1Ytk> PMID:10793158
- Cap2 (cyclase associated actin cytoskeleton regulatory protein 2): Cap2<tm1e(EUCOMM)Wtsi>/Cap2<tm1e(EUCOMM)Wtsi> PMID:22945801
- Hdac2 (histone deacetylase 2): Hdac2<Gt(W035F03)Joe>/Hdac2<Gt(W035F03)Joe> PMID:17322895
- Efnb2 (ephrin B2): Efnb2<tm1And>/Efnb2<tm1And> PMID:17336907
- Cxadr (coxsackie virus and adenovirus receptor): Cxadr<tm1.1Mds>/Cxadr<tm1.1Mds> PMID:16543498
- Baz1b (bromodomain adjacent to zinc finger domain, 1B): Baz1b<tm1Ska>/Baz1b<tm1Ska> PMID:19470456
- Gja1 (gap junction protein, alpha 1): Gja1<M1Jrt>/Gja1<+> PMID:16155213
- Tnni3 (troponin I, cardiac 3): Tnni3<tm1Jww>/Tnni3<tm1Jww> PMID:9915769
- Mir208a (microRNA 208a): Mir208a<tm1.1Eno>/Mir208a<tm1.1Eno> PMID:17379774
- Setd5 (SET domain containing 5): Setd5<tm1.1Mgn>/Setd5<tm1.1Mgn> PMID:27864380
- Hif3a (hypoxia inducible factor 3, alpha subunit): Hif3a<tm1Mym>/Hif3a<tm1Mym> PMID:18070924
- Mapk8 (mitogen-activated protein kinase 8): Mapk8<tm1Flv>/Mapk8<tm1Flv> PMID:16043490
- Ncoa6 (nuclear receptor coactivator 6): Ncoa6<tm1.1Jkr>/Ncoa6<tm1.1Jkr> PMID:12446700
- Map3k3 (mitogen-activated protein kinase kinase kinase 3): Map3k3<tm1Bisu>/Map3k3<tm1Bisu> PMID:10700190
- Hadha (hydroxyacyl-CoA dehydrogenase trifunctional multienzyme complex subunit alpha): Hadha<tm1Jib>/Hadha<tm1Jib> PMID:11390422
- Fkbp1a (FK506 binding protein 1a): Fkbp1a<tm1Zuk>/Fkbp1a<tm1Zuk> PMID:9461216
- Npr1 (natriuretic peptide receptor 1): Npr1<tm1Mae>/Npr1<tm1Mae> PMID:9405681
- Cdh2 (cadherin 2): Cdh2<tm1Hyn>/Cdh2<tm1Hyn> PMID:9015265
- b2b904.1Clo: b2b904.1Clo/b2b904.1Clo
- Platr4 (pluripotency associated transcript 4): Platr4<em#Dlsp>/Platr4<em#Dlsp> PMID:36347239
- Pnpla2 (patatin-like phospholipase domain containing 2): Pnpla2<tm1Rze>/Pnpla2<tm1Rze> PMID:16675698
- Cdk13 (cyclin dependent kinase 13): Cdk13<tm1a(EUCOMM)Hmgu>/Cdk13<tm1a(EUCOMM)Hmgu> PMID:31440507
- Jarid2 (jumonji and AT-rich interaction domain containing 2): Jarid2<Gt(ROSA)1Gel>/Jarid2<Gt(ROSA)1Gel> PMID:10807864
- Hspb8 (heat shock protein family B (small) member 8): Hspb8<tm1.1Depr>/Hspb8<tm1.1Depr> PMID:21747053
- Nkx2-5 (NK2 homeobox 5): Nkx2-5<tm1Wehi>/Nkx2-5<tm1Wehi> PMID:7628699; Nkx2-5<tm4Rph>/Nkx2-5<tm4Rph> PMID:11073884
- Mest (mesoderm specific transcript): Mest<tm1Masu>/Mest<+> PMID:12242721
- Ctsl (cathepsin L): Ctsl<tm1Cptr>/Ctsl<tm1Cptr> PMID:11972068
- Sptb (spectrin beta, erythrocytic): Sptb<ja>/Sptb<ja> PMID:9373273
- Erbb3 (erb-b2 receptor tyrosine kinase 3): Erbb3<tm1Gne>/Erbb3<tm1Gne> PMID:9362461
- Srsf10 (serine and arginine-rich splicing factor 10): Srsf10<tm1Jalm>/Srsf10<tm1Jalm> PMID:19386262
- Fadd (Fas associated via death domain): Fadd<tm1Mak>/Fadd<tm1Mak> PMID:9506948
- Mb (myoglobin): Mb<tm1Wlm>/Mb<tm1Wlm> PMID:9804424
- Nos2 (nitric oxide synthase 2, inducible): Nos2<tm1Lau>/Nos2<tm1Lau> PMID:11504701
- Hey2 (hairy/enhancer-of-split related with YRPW motif 2): Hey2<tm1Kkb>/Hey2<tm1Kkb> PMID:23288164
- Myh6 (myosin, heavy polypeptide 6, cardiac muscle, alpha): Myh6<tm1Rbns>/Myh6<+> PMID:8878443
- Alpk3 (alpha-kinase 3): Alpk3<Gt(OST149512)Lex>/Alpk3<Gt(OST149512)Lex> PMID:21441111
- Mapk9 (mitogen-activated protein kinase 9): Mapk9<tm1Mka>/Mapk9<tm1Mka> PMID:16043490
- Ppara (peroxisome proliferator activated receptor alpha): Ppara<tm1Gonz>/Ppara<tm1Gonz> PMID:10377439
- Slc8a1 (solute carrier family 8 (sodium/calcium exchanger), member 1): Slc8a1<tm1Hssh>/Slc8a1<tm1Hssh> PMID:12754417
- Asxl3 (ASXL transcriptional regulator 3): Asxl3<tm1.1(ASXL3*P723R)Clia>/Asxl3<tm2.1(ASXL3*P1817A)Clia> PMID:32696347
- Hopx (HOP homeobox): Hopx<tm1.1Joe>/Hopx<tm1.1Joe> PMID:12297045; Hopx<tm1.1Joe>/Hopx<tm1.1Joe> PMID:12975471
- Rbpj (recombination signal binding protein for immunoglobulin kappa J region): Rbpj<tm1Kyo>/Rbpj<tm1Kyo> PMID:17336907
- Nrg1 (neuregulin 1): Nrg1<tm1Cbm>/Nrg1<tm1Cbm> PMID:17336907
- Nf1 (neurofibromin 1): Nf1<tm1Tyj>/Nf1<tm1Tyj> PMID:7920653
- Cav1 (caveolin 1, caveolae protein): Cav1<tm1Mls>/Cav1<tm1Mls> PMID:14690422
- Acvrl1 (activin A receptor, type II-like 1): Acvrl1<tm1Enl>/Acvrl1<tm1Enl> PMID:10716993
- Lepr (leptin receptor): Lepr<db>/Lepr<db> PMID:12540618
- Ppp1r13l (protein phosphatase 1, regulatory subunit 13 like): Ppp1r13l<woe2>/Ppp1r13l<woe2> PMID:22928477; Ppp1r13l<tm1.1Xlu>/Ppp1r13l<tm1.1Xlu> PMID:25691752
- Qki (quaking, KH domain containing RNA binding): Qki<tm1Imeg>/Qki<tm1Imeg> PMID:14706070
- Large1 (LARGE xylosyl- and glucuronyltransferase 1): Large1<vls>/Large1<vls> PMID:16111892; Large1<myd>/Large1<myd> PMID:16111892; Large1<myd>/Large1<myd> PMID:19797173
- Hif1a (hypoxia inducible factor 1, alpha subunit): Hif1a<tm1Jhu>/Hif1a<tm1Jhu> PMID:9436976
- Myo18b (myosin XVIIIb): Myo18b<tm1Jyo>/Myo18b<tm1Jyo> PMID:18761673
- Rxra (retinoid X receptor alpha): Rxra<tm1Rev>/Rxra<tm1Rev> PMID:7926783; Rxra<tm1Rev>/Rxra<+> PMID:8823298
- Hic2 (hypermethylated in cancer 2): Hic2<Gt(RRN127)Byg>/Hic2<+> PMID:24748541
- Naca (nascent polypeptide-associated complex alpha polypeptide): Naca<tm1Dsr>/Naca<tm1Dsr> PMID:21071677
- Hmga1 (high mobility group AT-hook 1): Hmga1<tm1Afus>/Hmga1<tm1Afus> PMID:16510570
- Cisd2 (CDGSH iron sulfur domain 2): Cisd2<tm1Tfts>/Cisd2<tm1Tfts> PMID:19451219
- Ldb3 (LIM domain binding 3): Ldb3<tm1Chen>/Ldb3<tm1Chen> PMID:11696561
- Pdpn (podoplanin): Pdpn<tm1Acgg>/Pdpn<tm1Acgg> PMID:18265012
- Ttn (titin): Ttn<tm1.1Her>/Ttn<tm1.1Her> PMID:16702235; Ttn<tm1Brge>/Ttn<tm1Brge> PMID:19406126; Ttn<em1Kage>/Ttn<em1Kage> PMID:33637999
- Col1a1 (collagen, type I, alpha 1): Col1a1<Aga2>/Col1a1<+> PMID:22589248
- Igf2r (insulin-like growth factor 2 receptor): Igf2r<tm1Stw>/Igf2r<+> PMID:8001817
- Notch1 (notch 1): Notch1<tm1Con>/Notch1<tm1Con> PMID:17336907
- Fas (Fas cell surface death receptor): Fas<lpr>/Fas<lpr> PMID:8496852
- Aldh1a2 (aldehyde dehydrogenase family 1, subfamily A2): Aldh1a2<tm1Ipc>/Aldh1a2<tm1Ipc> PMID:11245568
- Clu (clusterin): Clu<tm1Jakh>/Clu<tm1Jakh> PMID:11067863
- Rcan1 (regulator of calcineurin 1): Rcan1<tm1Jmol>/Rcan1<tm1Jmol> PMID:16648267
- Ngf (nerve growth factor): Ngf<tm1.1Blhe>/Ngf<+> PMID:23091165
- Pkp2 (plakophilin 2): Pkp2<tm1Wbm>/Pkp2<tm1Wbm> PMID:15479741
- Hspg2 (perlecan (heparan sulfate proteoglycan 2)): Hspg2<tm1Ref>/Hspg2<tm1Ref> PMID:12142349
- Ube4b (ubiquitination factor E4B): Ube4b<tm1Kei>/Ube4b<tm1Kei> PMID:16314518
- Sufu (SUFU negative regulator of hedgehog signaling): Sufu<tm1Aeb>/Sufu<tm1Aeb> PMID:16155214
- Prkca (protein kinase C, alpha): Prkca<tm1Jmk>/Prkca<tm1Jmk> PMID:17921332
- Casp8 (caspase 8): Casp8<tm1Yuan>/Casp8<tm1Yuan> PMID:9729047; Casp8<tm1.1Yuan>/Casp8<tm1.1Yuan> PMID:9729047
- A1cf (APOBEC1 complementation factor): A1cf<Tg(Myh6-cre/Esr1*)1Jmk>/A1cf<+> PMID:19520971
- cab (cardiac abnormality): cab/cab PMID:478289
- Xirp1 (xin actin-binding repeat containing 1): Xirp1<tm1Dofr>/Xirp1<tm1Dofr> PMID:19843512
- b2b904Clo: b2b904Clo/b2b904Clo
- Calcrl (calcitonin receptor-like): Calcrl<tm1Kmca>/Calcrl<tm1Kmca> PMID:16537897
- Vcam1 (vascular cell adhesion molecule 1): Vcam1<tm1Roml>/Vcam1<tm1Roml> PMID:7539357
- Por (cytochrome p450 oxidoreductase): Por<tm1Cbk>/Por<tm1Cbk> PMID:11742006
- Des (desmin): Des<tm1Cap>/Des<tm1Cap> PMID:8794866; Des<tm1Cba>/Des<tm1Cba> PMID:8626040
- Idua (iduronidase, alpha-L): Idua<tm1Efn>/Idua<tm1Efn> PMID:15979918
- Tgfb2 (transforming growth factor, beta 2): Tgfb2<tm1Doe>/Tgfb2<tm1Doe> PMID:11390347
- Sgsh (N-sulfoglucosamine sulfohydrolase (sulfamidase)): Sgsh<mps3a>/Sgsh<mps3a> PMID:10561464
- Pmm2 (phosphomannomutase 2): Pmm2<tm1.1Cknr>/Pmm2<tm2.1Cknr> PMID:22157680; Pmm2<tm1.1Jins>/Pmm2<tm2.1Jins> PMID:27053713
- Tpbpa (trophoblast specific protein alpha): b2b1247Clo/b2b1247Clo
- Mir1a-2 (microRNA 1a-2): Mir1a-2<tm1Dsr>/Mir1a-2<tm1Dsr> PMID:17397913
- Rb1cc1 (RB1-inducible coiled-coil 1): Rb1cc1<tm1.2Guan>/Rb1cc1<tm1.2Guan> PMID:17015619

Phenotype: abnormal myocardium layer morphology
any structural anomaly of the middle layer of the heart, comprised mainly of striated cardiac muscle fibers
Identifier: MP:0005329
Synonyms: abnormal myocardium morphology
Parent terms: is a abnormal heart layer morphology; is a abnormal cardiac muscle tissue morphology
Child terms with annotated genes: abnormal myocardial fiber morphology (188); abnormal myocardial trabeculae morphology (150); disorganized myocardium (41); thin myocardium (84); abnormal myocardium compact layer morphology (76); myocardium necrosis (21); abnormal atrium myocardium morphology (15); abnormal ventricle myocardium morphology (116); myocardium hypoplasia (86); calcified myocardium (1); myocardium hypertrophy (10); thick myocardium (7)
